Organism: Homo sapiens
Source: Enrichr library Virus-Host PPI P-HIPSTer 2020
Set type: human proteins that interact, or are predicted to interact, with a virus or viral protein
Resource: http://phipster.org/

Genes (35):
- PFAS (phosphoribosylformylglycinamidine synthase)
- ATM (ATM serine/threonine kinase)
- PAXIP1 (PAX interacting protein 1)
- VCAM1 (vascular cell adhesion molecule 1)
- UBC (ubiquitin C)
- NBN (nibrin)
- TAP2 (transporter 2, ATP binding cassette subfamily B member)
- EZR (ezrin)
- MSN (moesin)
- LIG4 (DNA ligase 4)
- BRCA1 (BRCA1 DNA repair associated)
- TARS1 (threonyl-tRNA synthetase 1)
- SUMO2 (small ubiquitin like modifier 2)
- STAT3 (signal transducer and activator of transcription 3)
- B2M (beta-2-microglobulin)
- SRC (SRC proto-oncogene, non-receptor tyrosine kinase)
- VCP (valosin containing protein)
- ECT2 (epithelial cell transforming 2)
- SUMO1 (small ubiquitin like modifier 1)
- ELAVL1 (ELAV like RNA binding protein 1)
- TRIM28 (tripartite motif containing 28)
- NPM1 (nucleophosmin 1)
- APP (amyloid beta precursor protein)
- STAT1 (signal transducer and activator of transcription 1)
- BARD1 (BRCA1 associated RING domain 1)
- SQSTM1 (sequestosome 1)
- XRCC1 (X-ray repair cross complementing 1)
- PARP1 (poly(ADP-ribose) polymerase 1)
- TERF2 (telomeric repeat binding factor 2)
- RAD23B (RAD23 nucleotide excision repair protein B)
- GRB2 (growth factor receptor bound protein 2)
- FN1 (fibronectin 1)
- UBD (ubiquitin like modifier D)
- TK1 (thymidine kinase 1)
- TERF1 (telomeric repeat binding factor 1)

Gene set: Human papillomavirus type 163 E1 (gene: E1)
